Organism: Mus musculus
Source: CellMarker 2.0
Tissue: Ovary
Condition: normal

Marker genes (4):
- Col1a1 (collagen, type I, alpha 1): experiment (PMID 33754040)
- Mfap4 (microfibrillar-associated protein 4): experiment (PMID 33754040)
- Nr2f2 (nuclear receptor subfamily 2, group F, member 2): experiment (PMID 33754040)
- Tcf21 (transcription factor 21): experiment (PMID 33351795)

Cell type: Stromal cell, Ovary
Cell Ontology: CL:0000499
Papers: Single-cell transcriptome landscape of ovarian cells during primordial follicle assembly in mice. PLoS biology 2020 (PMID 33351795) | Single-cell transcriptome dissection of the toxic impact of Di (16-ethylhexyl) phthalate on primordial follicle assembly. Theranostics 2021 (PMID 33754040)
